GO term: thyroxine 5-deiodinase activity
Species: Gallus gallus
Database: Gene Ontology annotations
Description: Catalysis of the reaction: 3,3',5'-triiodo-L-thyronine + iodide + acceptor + H+ = L-thyroxine + acceptor-H2.
Identifier: GO:0033798
Synonyms: inner ring-deiodinating pathway
Parent terms: is a oxidoreductase activity, acting on X-H and Y-H to form an X-Y bond
Aspect: molecular function
Evidence codes: IDA direct assay; IEA electronic annotation; ISS sequence or structural similarity

Genes annotated directly (3):
- A0A8V0XJF1: enables, IEA
- DIO3 (deiodinase, iodothyronine type III): enables, IDA PMID:9389494; IEA
- DIO1 (deiodinase, iodothyronine type I): enables, IEA; ISS
